Organism: Bos taurus
Source: Gene Ontology annotations
Aspect: biological process
Evidence codes: ISS sequence or structural similarity

Genes annotated directly (1):
- CD81 (CD81 molecule): involved in, ISS

Further genes annotated to more specific terms (2):
ZP3 PARK7

GO term: positive regulation of inflammatory response to antigenic stimulus
Any process that activates or increases the frequency, rate, or extent of an inflammatory response to an antigenic stimulus.
Identifier: GO:0002863
Synonyms: up regulation of inflammatory response to antigenic stimulus; up-regulation of inflammatory response to antigenic stimulus; upregulation of inflammatory response to antigenic stimulus
Parent terms: is a regulation of inflammatory response to antigenic stimulus; is a positive regulation of inflammatory response; is a positive regulation of immune response
Regulates: positively regulates inflammatory response to antigenic stimulus
Child terms with annotated genes: positive regulation of acute inflammatory response to antigenic stimulus (2)
